GO term: enzyme activator activity
Species: Candida albicans SC5314
Database: Gene Ontology annotations
Description: A molecular function regulator that increases a catalytic activity.
Identifier: GO:0008047
Parent terms: is a enzyme regulator activity; is a molecular function activator activity
Child terms with annotated genes: GTPase activator activity (38); acetyltransferase activator activity (2); cyclase activator activity (1); peptidase activator activity (3); kinase activator activity (21); phosphatase activator activity (7); DNA polymerase processivity factor activity (1); lipase activator activity (1); ubiquitin-protein transferase activator activity (3); recombinase activator activity (1); tRNA methyltransferase activator activity (1); nuclease activator activity (1)
Aspect: molecular function
Evidence codes: IBA biological aspect of ancestor; IDA direct assay; IEA electronic annotation; IGI genetic interaction; IMP mutant phenotype; ISS sequence or structural similarity

Genes annotated directly (7):
- CHS4 (Chs4p): enables, IGI PMID:10439400
- CAALFM_C208740WA (uncharacterized protein): enables, IBA
- DAP1 (Dap1p): enables, IEA
- CAALFM_C103260WA (ssDNA-dependent ATPase): enables, IBA
- RIM1 (Rim1p): enables, IBA
- LYS5 (holo-): enables, IDA PMID:12892891; IGI with SGD:S000003122 PMID:14745782; ISS PMID:14745782
- EST1 (Est1p): enables, IMP PMID:12716976

Further genes annotated to more specific terms (80):
- CAALFM_C101820CA (TFIIH complex kinase subunit)
- CAALFM_C304870WA (uncharacterized protein)
- NPR2 (nitrogen permease regulating protein)
- GYP5 (Gyp5p)
- CAALFM_C301070CA (uncharacterized protein)
- RPN13
- SAK1
- MOB1 (Mob1p)
- AGE1 (Age1p)
- SAP190
- DBF4 (protein serine/threonine kinase activating protein)
- BEM3 (Bem3p)
- KIC1 (putative serine/threonine protein kinase)
- GYP8 (Gyp8p)
- CAALFM_C302760CA (uncharacterized protein)
- SEC23 (GTPase-activating protein)
- CAALFM_CR08290WA (uncharacterized protein)
- AGE2 (Age2p)
- NAA25
- CAALFM_C102090CA (uncharacterized protein)
- HYM1 (Hym1p)
- CAALFM_CR00110WA (uncharacterized protein)
- GVP36 (Gvp36p)
- RGD1 (Rgd1p)
- BLM3 (Blm3p)
- PSY2 (Psy2p)
- CAALFM_C204740CA (uncharacterized protein)
- AGE3 (Age3p)
- TIP41 (Tip41p)
- RHB1 (putative GTPase)
- CDH1 (Cdh1p)
- CAALFM_C303830WA (peptidylprolyl isomerase)
- CAALFM_C702090CA (uncharacterized protein)
- CAALFM_C305510WA (uncharacterized protein)
- CAALFM_C501870WA (peptide alpha-N-acetyltransferase complex A subunit)
- CDC20 (ubiquitin-protein transferase activating protein)
- CAALFM_CR08680CA (uncharacterized protein)
- CAALFM_C701660CA (uncharacterized protein)
- BUB2 (Bub2p)
- RPP1A (ribosomal protein P1)
- CAALFM_C208840WA (RNA methylation protein)
- GPA2 (guanine nucleotide-binding protein subunit alpha)
- YRB1 (Ran GTPase-binding protein)
- GYP2 (Gyp2p)
- BUR2 (Bur2p)
- RNA1 (GTPase-activating protein)
- CAALFM_C302080WA (uncharacterized protein)
- RPP1B (ribosomal protein P1 beta)
- IRA2 (Ras GTPase activating protein)
- CLB2 (B-type cyclin)
- TSC2 (Tsc2p)
- BUD2 (Bud2p)
- LRG1 (Lrg1p)
- CAALFM_C500760WA (Rab GTPase-activating protein)
- POL30 (proliferating cell nuclear antigen)
- RTS1 (protein phosphatase 2A regulatory subunit)
- BEM2 (Bem2p)
- CDC42 (Rho family GTPase)
- ATG17
- CAALFM_C406150CA (uncharacterized protein)
- GCN1 (Gcn1p)
- CAALFM_C108680CA (frequenin)
- IQG1 (Iqg1p)
- BPH1 (Bph1p)
- RRD1 (peptidylprolyl isomerase)
- CAALFM_CR07190WA (uncharacterized protein)
- SST2 (GTPase-activating protein)
- CAALFM_CR05900WA (uncharacterized protein)
- MOB2 (Mob2p)
- CAALFM_C109320CA (uncharacterized protein)
- CKB2 (casein kinase 2 regulatory subunit)
- TFB3 (TFIIH/NER complex subunit)
- CKS1 (cyclin-dependent protein kinase regulatory subunit)
- RGA2 (Rga2p)
- SAC7 (Sac7p)
- GYP1 (Gyp1p)
- CAALFM_C104090CA (uncharacterized protein)
- SRO77 (putative Rab GTPase-binding protein)
- GYP7 (Gyp7p)
- RGD3 (Rgd3p)
